Organism: Gallus gallus
Source: Gene Ontology annotations
Aspect: biological process
Evidence codes: IEA electronic annotation

Genes annotated directly (2):
- SLC32A1 (solute carrier family 32 member 1): involved in, IEA
- SLC6A1 (solute carrier family 6 member 1): involved in, IEA

GO term: gamma-aminobutyric acid import
The directed movement of gamma-aminobutyric acid (GABA, 4-aminobutyrate) into a cell or organelle.
Identifier: GO:0051939
Synonyms: 4-aminobutyrate import; GABA import; gamma-aminobutyrate import; gamma-aminobutyric acid uptake
Parent terms: is a acidic amino acid transport; is a gamma-aminobutyric acid transport
